Organism: Homo sapiens
Source: miEAA, GO Annotations indirect mature

microRNAs (52):
hsa-miR-1228-3p, hsa-miR-1288-5p, hsa-miR-136-3p, hsa-miR-181a-5p, hsa-miR-1909-5p, hsa-miR-2681-3p, hsa-miR-323b-3p, hsa-miR-329-3p, hsa-miR-33a-3p, hsa-miR-362-3p, hsa-miR-3622a-3p, hsa-miR-3622b-3p, hsa-miR-3646, hsa-miR-3662, hsa-miR-3667-3p, hsa-miR-371b-3p, hsa-miR-371b-5p, hsa-miR-373-5p, hsa-miR-4279, hsa-miR-4287, hsa-miR-4290, hsa-miR-4299, hsa-miR-4307, hsa-miR-4330, hsa-miR-4456,
hsa-miR-4490, hsa-miR-452-3p, hsa-miR-4685-3p, hsa-miR-4698, hsa-miR-4719, hsa-miR-4774-5p, hsa-miR-505-3p, hsa-miR-5088-3p, hsa-miR-5100, hsa-miR-5189-3p, hsa-miR-526b-5p, hsa-miR-548q, hsa-miR-615-3p, hsa-miR-616-5p, hsa-miR-6512-3p, hsa-miR-6516-3p, hsa-miR-652-5p, hsa-miR-670-3p, hsa-miR-6720-5p, hsa-miR-6849-3p, hsa-miR-6865-3p, hsa-miR-6890-3p, hsa-miR-7112-5p, hsa-miR-766-3p, hsa-miR-7978,
hsa-miR-8485, hsa-miR-96-3p

microRNA set: phosphodiesterase decapping endonuclease activity (GO:1990174)
